# TUBB3

Organism: Homo sapiens
Source: Harmonizome dataset Pathway Commons Protein-Protein Interactions
Set type: interacting protein
Association: protein-protein associations from low-throughput or high-throughput protein-protein interaction data
Measurement: association by data aggregation

tubulin, beta 3 class III. This gene encodes a class III member of the beta tubulin protein family. Beta tubulins are one of two core protein families (alpha and beta tubulins) that heterodimerize and assemble to form microtubules. This protein is primarily expressed in neurons and may be involved in neurogenesis and axon guidance and maintenance. Mutations in this gene are the cause of congenital fibrosis of the extraocular muscles type 3. Alternate splicing results in multiple transcript variants. A pseudogene of this gene is found on chromosome 6. [provided by RefSeq, Oct 2010] (NCBI Entrez Gene Database, 10381)

Genes (1951):
ARID5B, FSCN1, HSD17B4, PABPC1, SYK, SIK3, SRPK2, GAK, HNRNPA0, UBR5, HAUS2, CNOT10, TMED2, ILKAP, SRSF5, EPPK1, RARS1, RAB10, SLC25A6, KRT9, SPECC1L, MAGED1, VCL, IDS, DIP2B,
SRRM2, MAD1L1, AGPAT1, NME2, KCNAB1, DPYSL2, SLC25A3, DDX3X, RPS7, ENAH, HSP90AA2P, TFRC, ZMPSTE24, FLG2, CD81, NSUN5, WDR1, RALY, SRPRB, STAG1, STK3, MATR3, RPL23, POLR1B, SRSF2,
GOLGB1, H3-4, MLLT11, USP28, MYO3B, SYNGR1, PDLIM7, NEFM, DGKZ, ACTN4, RPS18, TRAFD1, ACAA1, PRDX1, LANCL1, RAD50, TWF1, RNPEP, TUBB8, SURF4, CDK12, MOB1A, RTCB, CHEK1, MFAP4,
MLF2, PLIN3, EFTUD2, CBFB, PSMB5, FDFT1, ZNF703, DHCR7, RPS3, HNRNPA3, MAP3K5, SHOC2, SLC25A21, KIF5A, ATG7, DDAH1, SKP1, RPS4X, NUDT16L1, DENND3, MAX, NCAPD2, GOT1, RPS10, EIF3A,
PPIP5K2, RPL6, LZTR1, VCP, CEP55, ARHGAP1, CRK, CLTA, IARS1, PDE4D, GPC4, LIMS1, CDIPT, STAU1, ASB18, CPSF2, SF3B4, LARS1, POLR1F, XRCC6, ETV6, ATP2A2, DLAT, RPS14, NKTR,
RAN, ACACA, DDX39B, FASTKD1, GRK2, ATIC, RPS3A, SNRNP200, STOML2, ARHGEF12, EIF4A3, SNX19, INTS3, KRT16, RPL26, EIF4G1, MTA1, MARK2, SNRNP70, CCT3, DYNLRB1, COXFA4, PDPK1, PLAA, NUDT3,
HIRA, PPP2R2D, KRT7, ATP4A, MAP1A, RPL30, NDC80, HADHB, KRT10, FKBP1A, MAD2L1, AHNAK, KARS1, ARCN1, PGK1, TUBG1, ORC2, INTS13, SUCLG1, QDPR, AGPS, PARVB, DNM1, DIAPH2, RPS19,
SFXN1, FN1, RBM14, CDKN1A, TUBB6, AKAP8L, TUBA4A, SMARCAD1, DNAJC11, CSNK2A1, SF3B3, GEMIN4, NPTX2, RPL29, DNAJC7, HSPB1, KLF10, CLGN, LMO7, BRWD1, DSC1, LUC7L2, CYP2U1, FIP1L1, CDC27,
TAOK2, ASB8, CDC26, IQGAP3, TMX1, RING1, PPP2CB, STIP1, RAB7A, HTATSF1, PPP2R5C, HNF4A, HSPA4L, WDR18, RBM15, PKP3, IQGAP2, GUK1, PPP6R3, SMTN, MARK3, CBLB, STXBP1, MAPK8, KPNA1,
TUBA3E, GPI, IPO8, COPG2, GNAO1, HEATR1, RPS28, PABPC3, USP36, TDRD12, MYLK2, HTT, SLC25A22, AURKB, PEA15, RAB11A, KIF11, AP1G1, CCDC124, RNF2, PLS3, NCOR2, HUWE1, KRT1, DRG1,
RPL10, ITGAL, PPM1B, TTN, NPR1, GIGYF1, ERLIN2, EMD, DYNC1LI1, APEX1, RPS4Y1, RPLP0, ASB17, TMPO, RAD23A, FER, DKC1, DACT1, CEP250, AJAP1, CUL1, ABLIM3, MLH1, SRPRA, SPIN3,
GNL3, PAXIP1, RPL10A, NIPBL, EXOC2, UBA5, EPRS1, CCDC8, PRKAA2, MATN4, TUFM, NIF3L1, POLDIP2, RAD18, PRPF6, MYO1A, GNA12, DNAH8, RIF1, NIP7, CBX5, HOXA10, GABRR1, MTREX, ATP5F1D,
MGME1, RPL26L1, CLIC1, ARHGEF6, RAB1B, KIF5C, LRP1B, ABAT, RPL7, TUBA4B, ACTL6A, NPEPPS, ATP1A3, SFXN3, ROBO1, RBX1, AQR, TWF2, RPN1, ARF5, POLR1C, NME1, ZNFX1, RPS2, HNRNPAB,
RPS16, HBS1L, AAK1, PCYOX1, MAP3K1, CENPF, ABRA, PPP1R9B, DCTN1, RFX7, SQSTM1, EIF4A2, CDK9, EIF3G, UBB, SETX, ALPK3, LBX2, NCAPG, GTF3C4, APOB, KIF27, NR2F2, ACACB, CYBA,
SYMPK, KRT5, RPS6KA2, NQO2, DDX39A, MRPL16, RPL3, H2AZ1, BPTF, USP39, PPP2R3B, CORO1C, H2AC19, COL8A1, WIPF1, DIDO1, CCM2L, RCOR1, HSPD1, GDI2, CDK5, MTHFD2, GCDH, CRISPLD2, ALAD,
RBBP5, ACTR2, ATP2B3, KCNG3, RRBP1, UBE2L3, ATP5MF, LARP1, YWHAQ, LEO1, WASHC5, NDUFS1, LIN37, CPSF7, PEX5, DYNC1H1, WDFY3, SCIN, GTF2I, ARL8A, SMC6, TAF9, CEP290, EEF1A1, SYNE1,
CHD4, COPE, HNRNPDL, AUP1, DYNC2H1, GMFB, TUBGCP2, AP4B1, CTNNA1, IMMT, ATP5F1C, ANAPC1, KIF20B, KIFBP, NDUFS7, APBB1IP, ACOX1, BAX, SF3B2, PLOD1, MARK1, TPTE, SLC7A5, ZNF638, BAG2,
TRIM25, RANBP2, CAD, GCN1, STK4, RRP1B, GMPS, SERBP1, EPB41L3, BZW1, H1-10, ATP5PO, SHANK2, ALDH18A1, RAP2C, TRAK1, CLPX, MRE11, CHD7, YWHAH, TRPM1, UNC45A, ARG1, HTRA1, CYB5B,
TNPO3, KPNA2, PSMA7, H2AC4, ATP6V1G2, THRAP3, ETF1, BABAM1, OTULINL, DDX21, PFKP, MCM3, MCM4, PAICS, MUC3A, SGPL1, RAE1, PGRMC1, ACTB, RPL23A, SNRNP40, MSR1, TOX4, HAT1, DOCK1,
PPP1CB, EEF1A2, TK1, MMS19, KRT17, NHERF1, ARL2, UACA, SRP14, POTEKP, PRDX6, TUBAL3, SHC1, CEP170, PPP6C, TSPAN10, USP48, NOP2, SDHA, TERF1, ERH, DDX41, TMEM109, SPIN1, MDH1,
LGALS3BP, RPL19, PPP2CA, FANCI, KRT19, ATP2B1, HSP90AA1, SRSF10, CPSF1, H3-3A, INPP4B, SMC2, DNAJA4, CLIP1, ATP6V1B2, INPPL1, MAP2K2, SFPQ, MAGED2, NCOR1, UBTF, CUL5, NUP93, PSMC2, USP10,
VAV2, CCT2, IQCB1, SACK1H, PIM1, IFIH1, FBXW8, HK1, TRPV4, CLPP, PARVA, MARS1, FIS1, LDHAL6A, PSMC1, HSPA1B, TCOF1, KDM1A, AGRN, NOP10, G6PD, SHROOM3, POLR2E, SAFB2, RPL11,
PSMB6, OTUB1, TIMMDC1, ACO2, MAP3K7, SLC25A18, ALDOC, RPS27, BUB1B, CAMKMT, EIF4G2, ANP32A, DHX8, PABPN1, NIPSNAP1, IGF2BP2, PCMT1, SCAMP3, LRRFIP2, MCM7, LRRK2, ALDH1L2, ELOC, TSPYL4, KRT14,
RFC5, SLC25A11, NDUFA8, NUP155, CLEC11A, PAFAH1B1, PITX2, PRP4K, RPS15A, PRR11, MVP, SLC25A13, HM13, TMEM33, TAGLN2, DNAJC10, RFC2, HNRNPUL2, ETV3, RPL12, MLKL, UQCRC2, SEC31B, OPLAH, FOXK2,
MYH9, EPHX1, AURKA, HCFC2, GEMIN5, DAGLB, NEDD8, TIAL1, PKM, GZMK, CSE1L, METTL23, RPL14, SMN2, RPL7A, GSTP1, PLRG1, MSN, CHAF1B, U2SURP, GTPBP4, BAHCC1, CDC42EP1, PPM1G, HNRNPH2,
CLP1, ELAVL1, RFC4, HSP90AB1, SLC37A4, KRT8, ATP2A1, PCF11, CPNE1, NUP153, ARID1A, U2AF2, MAP1B, RPL36, MRGBP, CPSF3, XYLT1, PSMD2, ATP6V1A, INTS12, RPS24, COPRS, PSMB2, QARS, ABCF3,
TMOD3, WDR26, SLC39A7, PRRC2A, KTN1, PLK1, CLNS1A, TNR, SPATA31H1, SMARCE1, GID8, DDOST, RRM1, PSMD7, MARK4, CDKN2A, LCP1, SH3BP1, NOMO2, CALD1, RABGAP1, TLN1, LUZP1, FZD10, ARFGAP1,
ULK3, PRKAB1, METTL22, MSH2, UBA52, ARPC2, ARPC3, POLG, SMC1A, MYOCD, POLR2A, PTBP1, TUBB1, SHE, TUBB2B, KRT77, SACM1L, CLTB, HARS1, CYRIB, PSMB7, EP400, CLTC, CHD1L, HSP90B1,
PRKAA1, ARFGEF2, XRN2, PICALM, GNA13, CSMD2, KMT2D, RCC2, GNPAT, PKN2, SMC3, HSD17B12, SLC5A3, OFD1, SLC3A2, FHOD1, TAB1, PSMC3, PDCD6, PSMC4, VAMP3, SEC61A1, CLSTN1, SLC25A1, PYGB,
FBXO2, ACTN3, TUBB4B, RPL18A, WDR6, ARHGAP4, CPT1A, PRKAR1B, CS, AP1B1, ASB4, PRKACA, BRD10, PPP2R2A, DDX24, SPTBN1, ARPC4, GNAI1, PSMC6, TDG, TEX2, SMYD4, EIF3F, EXOSC1, WDR33,
ITGB4, XPO7, AP2A2, NR2F6, PEX10, AIFM2, RIMS2, PPP1R12A, YWHAB, ST6GALNAC6, PGD, DIAPH3, GULP1, ERLIN1, RUNX2, MTRF1, SF3B1, TNPO1, FBXO6, MYO18A, ORC3, TP53BP1, HSPBP1, CTR9, VPS35,
TRIM28, GFPT1, PPP2R5E, SNRPA1, CALU, RCC1, TMEM131L, SMARCC1, RANGAP1, SUMO1, UGDH, ABCA1, ACAD9, CALCOCO2, IK, CAT, H2BC7, CHI3L1, TNPO2, COPB2, H2BC17, RPL8, PRDX2, AP2S1, MUC5AC,
RPS12, EXOC7, HSPA2, BLM, SYNJ2BP, IL16, ATR, RPS6KA4, CUL9, FLNA, IPO7, RPS26, RBM17, KHSRP, YY1, MRTFA, DHRS7B, MCM6, PSMD1, PRKAG1, NDUFA5, S100A6, RPL35, ARHGEF2, PGRMC2,
HEBP2, CDC73, H2AX, ZBTB18, TMPRSS11A, SOS1, KCTD12, CCNT1, LYPLAL1, CPLX1, RFC3, PPP1CA, DOCK2, NACC1, CAP1, RPL28, TIMM50, ACTN1, GSK3B, RPS17, OXSR1, SCYL2, PSMD13, CHD8, CANX,
LAGE3, LCN12, ACAD11, IRS4, TP53, EEF1D, HNRNPA1, SMC4, ERGIC3, H1-1, NAA10, IRAK1, CARD9, DHX9, MYBBP1A, PCBP1, HNRNPF, ARPC1A, PSMD11, NDUFS3, ACAT2, HNRNPM, NOMO3, EXOC5, RPS6KA3,
EML1, RPL21, PTK2B, YWHAZ, OTUD4, DNAJC13, ATAD3C, ATP6V1D, UBE2C, CDKN2AIP, ARHGAP17, PCP4, CDV3, KPNB1, RPL27, PAPSS1, ABCB1, PEX3, PDHB, OLA1, TECR, CORO7, LRP11, MAP3K3, ADAMTS20,
TIMM23, DUT, SNUPN, BMP2K, ACTG2, AP3B1, HBA2, KIF4A, ATP5MG, NUCLEOLIN, COX6C, UBE2S, MAP3K14, GTF3C2, EEF1G, SART3, RPLP1, SSR3, UPF2, SGO2, ITGA11, JUP, SNRPD2, ATP5F1A, TPM2,
LDHA, DNM3, CALM1, SPR, LDLRAP1, SLC25A4, PPP2R1B, UBE2K, PSMA3, GNAS, BRD8, COPB1, ATP2B2, FAR1, PRDX3, CLN6, PML, GNAT3, FRMD6, PFN1, GTF3C3, CDC5L, RPS9, ATP1B3, CKAP4,
TENM2, MFHAS1, RPS8, SUPV3L1, DNAJA2, SNRPF, VPS45, ATP1A1, PABPC4, ABCD1, RANBP1, TTK, SRRM1, CAPZA1, AGPAT5, MAP3K11, MAPK1, RPL35A, ATRX, VAMP2, AHCY, PUS1, AP3B2, PRR4, MYC,
SUPT16H, RBBP4, RAG1, NBN, VRK1, SLC25A10, UBC, LRPPRC, SRSF3, DDR1, FAM117B, KIF12, RPS5, PRKAG2, ALB, NSUN2, RAB21, THOC1, CALB1, USP15, CYFIP1, MAPT, FASN, AZI2, DMAP1,
ARRB1, TUBA1B, RAD21, RPS13, H2AC7, OPHN1, C3, GDI1, PBRM1, PRPF19, EEF1AKMT3, SDC3, CFL2, RPN2, PURA, MYO6, PFKM, S100A2, TRIM21, DEPDC7, IKBKE, KANK2, SLC25A24, MED12L, ARID4B,
COX4I1, NOMO1, GAPDH, MED4, LRRC8C, CSNK1A1L, TNS2, DENND6B, NELFB, CHUK, PFKL, TARS2, GRB10, CTTN, PSMC5, SPTLC1, EIF2AK4, SMG7, MAGEB10, TPM1, ZC3H7B, HSPA6, MYO1E, MET, TUBA3C,
PCBP2, HDLBP, ZC3H18, OSBPL8, PHIP, ERBIN, SMARCA2, GFPT2, PHB1, C4A, CDK7, PFDN2, SLC16A1, SEPTIN9, CPT2, HNRNPUL1, TIMM13, DRC4, COPA, TMED10, DNAJC9, AIMP1, PSMA2, EHHADH, XKRX,
ATP2A3, TBL1XR1, GPR158, GATAD2A, CDK13, PCP4L1, XPO1, ASPH, PRKCA, EBNA1BP2, HSPH1, TRABD2A, ALDOA, THOC2, LRRC40, PDIA6, ARHGEF7, BAG6, SQOR, ABCA9, PDHA1, MYO1B, XPOT, BPNT1, DDX19A,
PRKAR2A, SND1, TRUB1, COPS5, HSPA12A, ZNF106, ETFA, PSMA5, NEXN, ATP5PD, DTD1, API5, INSM1, SRP54, KALRN, MYL12A, ATP1A4, MTA2, PSMB3, RBM4, STUB1, UBA7, RPS20, GSTM1, GANAB,
H4C6, NFIC, SCO2, RPS25, SRSF11, GRB2, PDHA2, MBD3, OBSCN, HSPA8, LMAN2, VAPA, SSB, AP2A1, IL1B, PSMD6, DHCR24, KMT2A, CKAP5, EIF3B, PHGDH, PPIA, HLTF, RAB35, CTSD,
RANBP9, PCNA, CLTCL1, PNKD, MORF4L2, ACLY, CENPV, MYO1F, UBE2Q1, SMCHD1, DIRAS2, CUL4B, GPRC5A, DCPH1, SYNCRIP, TUBB4A, OCRL, CNOT4, MAIP1, ACIN1, EEA1, RAB3C, FAM162A, GTF3C5, CCT8,
TUBA1A, TNK1, H2BC9, IMPDH2, DNAJB11, CTPS2, HSP90AB2P, TUBA1C, ILK, NSF, RPS11, PRKCD, TARS1, EIF5B, DDX47, RILPL2, CYFIP2, BUB3, CFAP91, TRAP1, HNRNPL, OPTN, CDK3, EEF1B2, PARP1,
SEL1L3, RPSA, MYH10, CNTN5, MIB1, SUN2, TM9SF2, DNAJA1, SH3BGRL2, COX17, SBNO2, SERPINB12, TUBB, HNRNPC, PCK2, RBM45, LMNA, ESYT1, CYB5R3, BABAM2, FBL, ANKAR, ARPC5L, CAB39, PEX13,
SPTSSA, MPRIP, DECR1, SRP68, PPP3R1, XPO4, CNOT3, GNB3, SPINDOC, RPS23, DDX1, KIF5B, DGKE, KRT2, CHERP, RAI14, CCT6A, ALDH2, NAP1L1, RBM10, HSPA4, CDC23, PEX16, SF3A1, ATP5F1B,
ACTN2, POLE, VDAC1, MAG, GTF3C1, CCNB1, DST, NEK9, LTN1, MSH6, CCT4, TUBGCP3, UBE3B, CCDC85C, LAPTM4A, RPS6KA6, RPL4, CAPZA2, ACTR1A, NIBAN1, ANLN, DYNC1LI2, SHMT2, CD59, HDAC1,
GARS1, MCF2L2, MYL6, IPO9, DNAJB1, EIF3I, HADHA, GRWD1, NUP188, TIMM44, CSN2, SEC16A, PYCR3, SIK2, SAG, ZNF326, GLUD1, PAK1, FOXK1, DHRS4, AHNAK2, XRCC4, CNOT1, RAB6A, SEH1L,
STXBP2, SACS, KYNU, SRP72, DDB1, MRPL14, NAIP, DSP, AIMP2, CLPB, ELOB, SLC25A19, CFL1, CUL4A, DYNC1I2, IDH2, PPA2, AFG2A, AP2B1, IDH1, SPECC1, HNRNPK, NPC1L1, KRT73, FAM186B,
TSG101, RPL18, STAT1, PSMB1, RPS21, XPO5, TOMM22, UFL1, ARHGAP21, PTPN11, CEPT1, MRPL28, PKN1, TMEM205, NUP37, UBE2N, COPG1, TBL2, GABARAP, TIMM10, FERMT3, FEN1, XRCC5, PRXL2A, ATP5PF,
SCYL1, PPP1CC, BSG, IKBKB, ENO3, TAF2, AFG3L2, PALD1, YBX3, TF, RPL13A, BAZ1A, PUF60, SDF4, FUBP1, PPM1A, BUB1, AGK, MORF4L1, PUM2, RPS27L, EXOSC6, EPS8L2, GSDME, PAK4,
LIG1, SMU1, PHF6, ABLIM1, GTF3C6, DARS1, NACA, ECH1, SRSF7, KTI12, ZRANB2, NRDC, DSG1, STT3A, TNFRSF18, ATP6V1H, CPSF4, WAPL, NAV3, KLC1, ROCK2, PSMD14, RPL17, CHP1, ZNF354B,
BRIX1, MYO15B, SIN3A, GSTM3, HYOU1, LRWD1, DCD, TAF12, STMN1, CDK2, SEC23A, VASP, PDIA4, ANP32B, RCN2, PSMA1, CBX3, MICOS13, NUF2, PNN, EHD4, SEPTIN7, NIBAN2, MAST4, RPRD2,
GNAL, FLNC, PLEC, KRT6B, EXOSC10, ELMO2, ATAD1, RUNX1, PELO, PADI2, YAF2, OGDH, DDX5, BSN, ACTR3, HOXB5, S100A9, ANXA6, FH, SUCLG2, CYRIA, ARHGEF11, GOLGA2, ATL3, EXOC4,
THBS1, RACGAP1, ZWILCH, DDX42, EXOC3, TBK1, DDX46, TPH1, DYNC1I1, FYCO1, PRKACB, DCTN2, ANGPT2, EIF5A, H2BC14, ZZEF1, S100A11, SNW1, MDM2, SEC22B, SEC61B, EEFSEC, LPCAT1, IGHG1, DDX19B,
MCM2, SRSF1, UBA1, COPS4, PGM2, HTR7, CORO1B, CSDE1, TCP1, HIGD1A, SRP19, NUDC, SMG5, H3C2, DNAJB12, TKT, SRSF6, CAMK2G, TARDBP, MDN1, SUGT1, RAB11FIP5, HRNR, NOP56, TUBG2,
ATM, RAB14, CACNA1G, FRMPD4, MAPRE1, AIFM1, KRT18, ARF1, MAGI1, QPCTL, EIF2S2, XPO6, CHCHD3, DHX58, HNRNPR, ABCD3, IQGAP1, FOXC2, FERMT2, DBN1, RAB8A, PHB2, SSBP1, GRK3, PEX14,
RFT1, YBX1, KRT6A, SMARCC2, SCCPDH, LIMA1, EEF2, UCHL1, GSK3A, TRIP12, RAB5C, TRAF1, SART1, CDC16, SH3RF1, ZNF586, CAPN2, CDK5RAP2, PRPF8, PFKFB3, HEXD, CSTF3, DAD1, NR2C2, SF3A3,
CROCC, CAPZB, ALYREF, ATXN10, ERP44, ATAD3A, KHDRBS1, RPP30, VDAC2, CPNE3, RALGAPA1, CNDP2, RBFA, ACTBL2, CTPS1, MDH2, FUS, GEMIN2, PLOD3, MTHFD1, ILF2, CBR1, FOSL2, GNA14, EIF3H,
DUSP15, NDUFAF3, GATAD2B, SLC25A33, YWHAE, FLII, CAVIN3, GART, ALDH3A2, AFDN, TRRAP, COLGALT1, TCP11L1, MAPK14, CKB, ZBTB40, MYO1C, UBE2M, SERPINB8, HNRNPH1, RBFOX2, RPS6KA1, HACD3, BCL7C, NUMA1,
PLA2G4A, RPL24, DAPK3, SPTAN1, HNRNPU, USP7, PLS1, PSMD12, ADRM1, FKBP8, ATP1A2, SNRPD3, SVOPL, EHD1, RBM39, U2AF1, HSPA1L, ZNG1F, HEBP1, COPS6, H1-2, SLC25A5, RNH1, BCAP31, PKLR,
HSP90AB4P, TPP1, ABCF1, IKBIP, PIK3R4, ARPC5, TAOK1, WBP4, HSPA5, TTC1, DIAPH1, DDX6, EXOC1, CAMK2D, HNRNPA2B1, PI4KA, CAPN1, ACTG1, RPS6KB2, RPLP2, EIF3E, PELP1, LBR, PREX2, RPL5,
PPP3CA, SDF2L1, SMARCA5, RPL15, EIF3L, ANXA2, STK10, BOLA2, IGF2BP1, ANXA7, VARS1, PGAM1, PSMA4, GSN, UBE2V1, OSGEP, DHX29, CKMT1A, PLCB3, PDLIM4, MIDEAS, NOLC1, NDUFAF4, STK33, NFIL3,
KIF21A, PLOD2, PRKDC, YTHDC2, METTL13, SSR1, RBBP7, CPSF6, FERMT1, SOX2, SPG7, PEX19, ARAP1, STAT2, FAM86B2, LMAN1, JUN, RUVBL2, VPS33B, HNRNPD, CKM, FBXO3, ENO1, POP4, CNOT11,
NCKAP1L, POLR3A, SV2A, ST13, SNRPB2, AFG2B, HSPE1, ARHGEF1, MELK, MCM5, NDUFA13, RPL22, PAK5, TRIP13, KLB, KIF2C, CDK4, UPF1, H2AC21, DDX23, EIF3C, TOMM70, TXN, COX5A, SMARCB1,
FZR1, LAMP1, DDX51, ATP5PB, OGDHL, DPM1, AP2M1, HELLS, ITPR3, G3BP2, ACOT8, CDC37, GALK1, FYTTD1, CAMKK2, MAP2K3, SNRPD1, NSDHL, ZNF740, MOGS, FLNB, SARS1, RPL13, BTAF1, HDHD5,
OXCT1, GSPT1, PDIA3, LETM1, ADNP, TPR, DHX15, HSP90AA4P, SLC2A1, IPO5, BZW2, CCT5, VIM, RHBDD2, STK38, ZFHX3, FANCM, YWHAG, POGZ, RIOK1, EIF4B, MED14, ITGB2, COPS3, NONO,
PEX1, SRP9, CTNND1, SSR4, HDAC6, UQCRC1, NCSTN, LGALS1, DHRS7, PEX2, DOCK8, KDELR2, UQCRFS1, SAMD9L, ERC2, ATXN2L, OPA1, PDCD6IP, DPF2, UBL4A, LOX, RUVBL1, FBXO25, ABHD12, DYNLL1,
ALG1, PAWR, ADK, MCTP2, TNKS, KRT13, AARS1, ESYT2, FAF2, HIRIP3, POLD1, UCHL5, APEH, PEBP1, SUB1, UTRN, SEC11C, NELFCD, SMARCD1, CCT7, PPT1, PRPF4, STAT3, WEE1, NUP205,
NUP98, BICRA, WIZ, SCFD2, CTBP1, DLD, CARS1, EPC1, PRMT5, DNM1L, EZR, ELFN1, MAP2K7, ARR3, CHCHD6, SYN2, NCAPH, IKBKG, TNIK, SEC63, PWP1, PLEKHH1, ZNF541, HEATR3, NAT10,
PDS5B, LPCAT2, UBE3C, BCLAF1, RPS6, VAT1, TPI1, CAPNS1, CAMSAP3, EGFR, PSMD3, SMARCA4, SEC23B, KRT15, PRG4, SERPINH1, EIF3D, CCDC47, AP3D1, SP1, TUBA8, C1QBP, KRTCAP2, ATP5MK, SIPA1L3,
KIAA0319, RPA1, EIF4A1, GNAI3, MAT2A, SNRPE, LGALS7B, RPL27A, CSF1, FANCD2, CUL3, SVIL, PSMA6, DNM2, TNK2, PTRH2, POLR1A, EIF2S3, PRPF40A, SPATA24, EIF2S1, EIF4G3, ILF3, P4HB, VAV3,
BCAS2, RAB1A, SLC25A12, INTS1, KRT80, HIP1R, PPP2R1A, PARP4, RPL31, GNAI2, DLST, CHD3, RBMX, MYH14, ACTC1, HDAC2, HAX1, CSK, CUL7, POLR2H, PIK3C2A, ECPAS, ASNS, ARF4, TUBB2A,
HSPA9, CAPG, PRKAB2, SLC1A5, MAP7D1, PRMT1, CNP, CNTNAP2, CAND1, LRRC47, PHF20, WDR5, SYNPO, DDX17, STMN4, ARRB2, KMT5C, WDR77, PHKA2, CDK1, NPM1, ATP2B4, RACK1, TANK, MYO1D,
M6PR

Link: http://www.ncbi.nlm.nih.gov/gene/10381
